Gene set: antiphospholipid
Species: Homo sapiens
Database: Harmonizome dataset GeneRIF Biological Term Annotations
Set type: biological term
Association: gene-biological term associations from literature-supported statements describing functions of genes
Measurement: association by literature curation

Genes (64):
- CDH1 (cadherin 1)
- STAT4 (signal transducer and activator of transcription 4)
- TLR7 (toll like receptor 7)
- ANXA4 (annexin A4)
- F5 (coagulation factor V)
- ANXA5 (annexin A5)
- APOH (apolipoprotein H)
- NOS3 (nitric oxide synthase 3)
- PROZ (protein Z, vitamin K dependent plasma glycoprotein)
- TNFSF10 (TNF superfamily member 10)
- ATXN2 (ataxin 2)
- IL6 (interleukin 6)
- IL17A (interleukin 17A)
- TLR2 (toll like receptor 2)
- PGF (placental growth factor)
- TLR8 (toll like receptor 8)
- SH2B3 (SH2B adaptor protein 3)
- HLA-G (major histocompatibility complex, class I, G)
- PRL (prolactin)
- CD36 (CD36 molecule (CD36 blood group))
- ENG (endoglin)
- PLAT (plasminogen activator, tissue type)
- MYD88 (MYD88 innate immune signal transduction adaptor)
- ITGA1 (integrin subunit alpha 1)
- CXCL12 (C-X-C motif chemokine ligand 12)
- IGFBP1 (insulin like growth factor binding protein 1)
- FCN2 (ficolin 2)
- FCN3 (ficolin 3)
- HLA-DRB1 (major histocompatibility complex, class II, DR beta 1)
- BLK (BLK proto-oncogene, Src family tyrosine kinase)
- SELP (selectin P)
- IL23A (interleukin 23 subunit alpha)
- CRLS1 (cardiolipin synthase 1)
- VEGFA (vascular endothelial growth factor A)
- FCGR2A (Fc gamma receptor IIa)
- MBL2 (mannose binding lectin 2)
- MTHFR (methylenetetrahydrofolate reductase)
- SERPINE1 (serpin family E member 1)
- PLSCR1 (phospholipid scramblase 1)
- SERPINB2 (serpin family B member 2)
- IGF1 (insulin like growth factor 1)
- F2 (coagulation factor II, thrombin)
- CDH5 (cadherin 5)
- F3 (coagulation factor III, tissue factor)
- ANXA2 (annexin A2)
- TFPI (tissue factor pathway inhibitor)
- TLR4 (toll like receptor 4)
- STAT3 (signal transducer and activator of transcription 3)
- CFB (complement factor B)
- PTPRN (protein tyrosine phosphatase receptor type N)
- TNF (tumor necrosis factor)
- TICAM1 (TIR domain containing adaptor molecule 1)
- IRF5 (interferon regulatory factor 5)
- CRP (C-reactive protein)
- PTPN22 (protein tyrosine phosphatase non-receptor type 22)
- MTOR (mechanistic target of rapamycin kinase)
- HLA-DRB4 (major histocompatibility complex, class II, DR beta 4)
- ITGA5 (integrin subunit alpha 5)
- F11 (coagulation factor XI)
- INS (insulin)
- CPB2 (carboxypeptidase B2)
- TNFRSF11B (TNF receptor superfamily member 11b)
- C3 (complement C3)
- BANK1 (B cell scaffold protein with ankyrin repeats 1)
